PMC2824905__F2
Homo sapiens, Harmonizome dataset PFOCR Pathway Figure Associations 2023

IFITM Proteins Mediate the Innate Immune Response to Influenza A H1N1 Virus, West Nile Virus and Dengue Virus (Pathway Figure Optical Character Recognition, )

Study: PMC2824905
Link: https://pfocr.wikipathways.org/figures/PMC2824905__F2.html
Set type: pathway

Genes (89):
BACE1 B4GALT2 PPAN PPARA IFITM3 IQSEC1 RAVER1 FUS NDUFB9 SLC35A1 GSK3A MOCS3 SNRPD3 SIGLEC9 PSMD11 CLK3 SNRPB NUP98 NUTF2 PFKL AHCY NDUFB11 CADM2 MPZL1 NDUFB8
SF3B1 EIF2AK4 EIF3F SAMM50 PIGH EIF3H PCSK5 PLCH2 KRTCAP2 RPS20 SLU7 COPB2 PRSS8 RAB10 NUP43 DMD RPL13A PRPF8 PRCC PSMB3 EPRS1 PRPF31 RBM34 SART1 PSMD2
STAC3 RPS15A YTHDC1 THRSP ITGA11 PIGT NUP107 CNTN5 B3GALT2 NXF1 TGS1 AQR EFTUD2 SCYL3 RPS5 RPS14 ABCD1 ADAT1 FBXL2 NDUFB1 SRP54 LSM2 FHOD3 EIF3B COPS8
PHYHIP XIAP CEACAM7 CRADD RPS16 COPZ1 HNRNPU COPB1 SNRPD2 CALCOCO2 CWC22 ESAM SF3B3 RAB30
